Organism: Mus musculus
Source: MSigDB 2026.2.Mm, Mammalian Phenotype Ontology

Members (177):
Ntrk3, Trim45, Nr2f2, Pitx2, Kctd10, D930028M14Rik, 4933434E20Rik, Tal1, Gm5544, Ube4b, Shh, Col4a2, Adm, Dnaaf3, Tbc1d32, Cdh5, Gas2l2, Zic2, Ap1b1, Dnah11, Rbpj, Ssr2, Pdzk1, Pam, Cfap53,
H13, Hacd2, Npat, Arpin, Braf, Gja1, Cited2, Sh3pxd2a, 1700093K21Rik, Pierce1, Xpnpep1, Hdac7, Anks6, Cmip, Auts2, Capza2, Osr1, Dnai1, Serpinc1, Bmp10, Mycn, Prkab1, Ephb4, B9d2, Elp1,
Coro1c, Fgfr2, Trp53bp2, Fut8, Camsap3, Furin, Cog6, Trappc9, Rala, Cxadr, Prmt7, Pdgfra, Crim1, Ift27, Exoc3l2, Tent5c, Pax3, Tcf7l2, Fuz, Chtop, Erg, Hoxa3, Cpt2, Daw1, Commd9,
Ift74, Atp11a, Nsun2, Pik3ca, Epha3, Rpgrip1l, Syt1, Vegfa, Dmxl2, Celf4, Actn4, Nf1, Ccn3, Pkd2, Cers1, Aip, Nxn, Ntf3, Adtrp, Invs, Morc2a, Cep290, Hspb7, Ehbp1l1, Zic3,
Cert1, Hmox2, Mybphl, Tll1, Myo18b, Foxf1, Hmgxb3, Hspg2, Cbs, Psph, Pdgfrb, Foxn1, Brd2, Prrc2b, Pikfyve, Adamts3, Ccm2, Drc1, Traf6, Arnt, Wasf2, Dll4, Flvcr2, Adcy9, Gli3,
Cplane2, Fgf10, Shc1, Polb, Ptprb, Lefty1, Cbx6, Sema3d, Aplnr, Dnah5, Efnb2, Foxc1, Tbx3, Cfc1, Ccdc39, Med1, Foxm1, Nprl3, 1700067K01Rik, Foxh1, Pth1r, Odad2, Lefty2, Cd2bp2, Dhx35,
Kifbp, Slc20a2, Smg9, Flt4, Cfap45, Slc25a20, Psme4, Tulp4, Dync2h1, Plxnd1, Tgfb3, Pthlh, Angptl4, Zmynd11, Acvrl1, Dnaaf4, Mrtfb, Setd5, Chst11, Plg, Dnaaf11, Mgp, Tbx18, Ahr, Atg16l1,
Pip5k1c, Wnk1

Gene list: MP_ABNORMAL_VEIN_MORPHOLOGY
any structural anomaly of the blood vessels that carry blood towards the heart
Exact source: MP:0002725
